Organism: Rattus norvegicus
Source: Gene Ontology annotations
Aspect: biological process
Evidence codes: IBA biological aspect of ancestor; IDA direct assay; IEA electronic annotation; IMP mutant phenotype; ISO sequence orthology; ISS sequence or structural similarity

Genes annotated directly (10):
- Gabrb2 (gamma-aminobutyric acid type A receptor subunit beta 2): involved in, IMP PMID:18281286; IBA; ISO
- Glrb (glycine receptor, beta): involved in, ISS; IBA; IEA; ISO
- Slc26a5 (solute carrier family 26 member 5): involved in, IMP PMID:11423665; IBA
- Ano1 (anoctamin 1): involved in, IMP PMID:23982204; IBA; IEA; ISO
- Lrrc8a (leucine rich repeat containing 8 VRAC subunit A): involved in, ISS; IEA; ISO
- Kcnk1 (potassium two pore domain channel subfamily K member 1): involved in, ISS; IEA; ISO
- Glra3 (glycine receptor, alpha 3): involved in, IDA PMID:23895467; IBA; ISO
- Cftr (CF transmembrane conductance regulator): involved in, ISS; IBA; ISO
- Casr (calcium-sensing receptor): involved in, IDA PMID:7816802
- Pcyox1 (prenylcysteine oxidase 1): involved in, IMP PMID:11716481

Genes annotated directly: involved in, ISO (6):
Slc1a7, Slc6a1, Clcn1, Ano4, Ano10, Ano7

Genes annotated directly: involved in, IEA (48):
- Aqp6 (aquaporin 6)
- Best1 (bestrophin 1)
- Bsnd (barttin CLCNK type accessory subunit beta)
- Chgb (chromogranin B)
- Clca1 (chloride channel accessory 1)
- Clca2 (chloride channel accessory 2)
- Clca4 (chloride channel accessory 4)
- Clca4l (chloride channel calcium activated 4-like)
- Clca5 (chloride channel accessory 5)
- Clcc1 (chloride channel CLIC-like 1)
- Clcn2 (chloride voltage-gated channel 2)
- Clcn6 (Cl-/H+ antiporter 6)
- Clcnka (chloride voltage-gated channel Ka)
- Clcnkb (chloride voltage-gated channel Kb)
- Clic1 (CLIC family member 1)
- Clic2 (CLIC family member 2)
- Clic3 (CLIC family member 3)
- Clic4 (CLIC family member 4)
- Clic5 (CLIC family member 5)
- Clic6 (CLIC family member 6)
- Clns1a (chloride nucleotide-sensitive channel 1A)
- Gabrq (gamma-aminobutyric acid type A receptor subunit theta)
- Mfsd8 (major facilitator superfamily domain containing 8)
- Oca2 (OCA2 melanosomal transmembrane protein)
- Pacc1 (proton activated chloride channel 1)
- Slc12a1 (solute carrier family 12 member 1)
- Slc12a3 (solute carrier family 12 member 3)
- Slc12a4 (solute carrier family 12 member 4)
- Slc12a5 (solute carrier family 12 member 5)
- Slc12a6 (solute carrier family 12, member 6)
- Slc12a7 (solute carrier family 12 member 7)
- Slc12a8 (solute carrier family 12, member 8)
- Slc12a9 (solute carrier family 12, member 9)
- Slc17a6 (solute carrier family 17 member 6)
- Slc17a7 (solute carrier family 17 member 7)
- Slc17a8 (solute carrier family 17 member 8)
- Slc1a4 (solute carrier family 1 member 4)
- Slc25a14 (solute carrier family 25 member 14)
- Slc25a27 (solute carrier family 25, member 27)
- Slc4a2 (solute carrier family 4 member 2)
- Slc4a3 (solute carrier family 4 member 3)
- Slc4a9 (solute carrier family 4 member 9)
- Slc6a2 (solute carrier family 6 member 2)
- Tmc4 (transmembrane channel-like 4)
- Ttyh1 (tweety family member 1)
- Ttyh2 (tweety family member 2)
- Ttyh3 (tweety family member 3)
- Ucp2 (uncoupling protein 2)

Genes annotated directly: involved in, IBA; IEA; ISO (6):
- Gabra4 (gamma-aminobutyric acid type A receptor subunit alpha 4)
- Slc26a9 (solute carrier family 26 member 9)
- Glra4 (glycine receptor alpha 4)
- Gabrb1 (gamma-aminobutyric acid type A receptor subunit beta1)
- Ano6 (anoctamin 6)
- Gabrd (gamma-aminobutyric acid type A receptor subunit delta)

Genes annotated directly: involved in, IBA; ISO (8):
- Best2 (bestrophin 2)
- Clcn3 (Cl-/H+ antiporter 3)
- Gabra1 (gamma-aminobutyric acid type A receptor subunit alpha 1)
- Gabra2 (gamma-aminobutyric acid type A receptor subunit alpha 2)
- Gabrb3 (gamma-aminobutyric acid type A receptor subunit beta 3)
- Gabrg2 (gamma-aminobutyric acid type A receptor subunit gamma 2)
- Glra1 (glycine receptor, alpha 1)
- Glra2 (glycine receptor, alpha 2)

Genes annotated directly: involved in, IBA (25):
- Ano2 (anoctamin 2)
- Best3 (bestrophin 3)
- Best4 (bestrophin 4)
- Clcn4 (Cl-/H+ antiporter 4)
- Clcn5 (Cl-/H+ antiporter 5)
- Clcn7 (Cl-/H+ antiporter 7)
- Gabra3 (gamma-aminobutyric acid type A receptor subunit alpha 3)
- Gabra5 (gamma-aminobutyric acid type A receptor subunit alpha 5)
- Gabra6 (gamma-aminobutyric acid type A receptor subunit alpha6)
- Gabre (gamma-aminobutyric acid type A receptor subunit epsilon)
- Gabrg1 (gamma-aminobutyric acid type A receptor subunit gamma 1)
- Gabrg3 (gamma-aminobutyric acid type A receptor subunit gamma 3)
- Gabrp (gamma-aminobutyric acid type A receptor subunit pi)
- Gabrr1 (gamma-aminobutyric acid type A receptor subunit rho 1)
- Gabrr2 (gamma-aminobutyric acid type A receptor subunit rho 2)
- Gabrr3 (gamma-aminobutyric acid type A receptor subunit rho3)
- Slc26a1 (solute carrier family 26 member 1)
- Slc26a10 (solute carrier family 26, member 10)
- Slc26a11 (solute carrier family 26 member 11)
- Slc26a2 (solute carrier family 26 member 2)
- Slc26a3 (solute carrier family 26 member 3)
- Slc26a4 (solute carrier family 26 member 4)
- Slc26a6 (solute carrier family 26 member 6)
- Slc26a7 (solute carrier family 26 member 7)
- Slc26a8 (solute carrier family 26 member 8)

Genes annotated directly: involved in, IEA; ISO (5):
Ano5, Ano8, Ano9, Slc12a2, Slc4a8

Genes annotated directly: involved in, ISS; ISO (4):
Slc4a1 Slc1a3 Slc1a1 Kcnk2

Shown not to apply (1):
- Slc5a1 (solute carrier family 5 member 1): involved in, ISO

Complexes and other annotated entities (4):
- GABA-A receptor, alpha6-beta3-gamma2: involved in, IEA
- GABA-A receptor, alpha6-beta2-delta: involved in, IEA
- GABA-A receptor, alpha4-beta2-delta: involved in, IEA
- GABA-A receptor, alpha6-beta3-delta: involved in, IEA

GO term: chloride transmembrane transport
The process in which chloride is transported across a membrane.
Identifier: GO:1902476
Parent terms: is a chloride transport; is a monoatomic anion transmembrane transport
